# L-hydroxyproline transmembrane transporter activity

Organism: Sus scrofa
Source: Gene Ontology annotations
Aspect: molecular function
Evidence codes: IEA electronic annotation

Enables the transfer of L-hydroxyproline from one side of a membrane to the other.

Genes annotated directly (1):
- SLC1A4 (solute carrier family 1 member 4): enables, IEA

Identifier: GO:0034590
Parent terms: is a L-amino acid transmembrane transporter activity; is a modified amino acid transmembrane transporter activity
